Organism: Danio rerio
Source: singleCellBase
Tissue: Brain

Markers, PMID 31905199 (2):
- pfn1 (profilin 1)
- lcp1 (lymphocyte cytosolic protein 1 (L-plastin))

Cell type: Immune cells, Brain
Papers: Neuron-glia interaction through Serotonin-BDNF-NGFR axis enables regenerative neurogenesis in Alzheimer model of adult zebrafish brain
